THYN1 (thymocyte nuclear protein 1)
Homo sapiens, ChEA3 tissue library, cervix

Content: genes co-expressed with the factor in samples of this tissue

Co-expressed genes (300):
PEPD, CDC40, POLE4, SNX2, F2RL2, DECR1, ZCCHC17, UBE2V2, RNASEK-C17orf49, PFDN1, COX14, GTF3C6, ACOT13, ZNF684, AC005262.4, TAF12, RP11-465N4.2, AC073264.10, HLA-DQB1, TIMM8B, RPL19P21, PHAX, HLA-DRB5, APH1B, CSTB,
RPL35P3, PPP1R7, RP5-988G15.1, RP11-452K12.6, LIN7A, COMMD10, UQCR10, RP11-92K2.2, RPL12P17, AIMP1, NOL7, LAMTOR5, RPL7AP60, AC009413.2, RP11-1217F2.1, TXNDC17, RP11-624L12.1, TCHP, COPS9, BLVRA, IGFLR1, ATP5MG, AC008753.3, RPS4XP11, RP11-524O24.2,
AC010677.5, NDUFA6, HCST, SAP18, IL10RB, LRRK2, HSBP1, IFI30, COA3, PUS3, TMA7, LSM6, APOC4-APOC2, NDUFB6, MTCO1P40, ATP5F1E, NKG7, NACA2, RP11-345K20.2, HCK, SEC61B, CD14, TNFRSF17, ST3GAL5, ERICH1,
CFAP68, TRIP4, NRBF2, ZBTB8OSP2, MAP1LC3B2, IRF2, ADGRE1, LILRB4, ACTR6, XRCC4, SCTR, SEC62, RPL17-C18orf32, LITAF, HADHB, RPL36AL, PSMD7, TMEM176B, SLC35A1, RP11-466F5.9, RP11-1072N2.2, HLA-DRB3, RPL3P3, NPC2, STX12,
ASAH1, CTC-260F20.3, DNAJC15, CST7, AC068657.2, ARHGAP18, RPS12, RP11-732A19.1, NLRC4, LAPTM5, FCGR1A, CSF1R, CNBD2, CPVL, LSM5, RPL7P33, NMI, RP11-288E14.2, NSMCE1, DLEU7, AGA, ALG5, TTC9C, PSMA2, ZNF425,
RPS15AP25, BACC1, CLEC4A, BIN2, CARM1LP, FCGRT, RNF181, ATP5PF, RPS12P2, LYN, HLA-DRB1, RNASE1, RPS3AP12, HRH4, ELOCP33, MRPL33, HVCN1, ASPHD2, UBL5, SIRPB1, RP11-244J10.1, RBX1, C1D, AC090602.2, RPL24,
NACA4P, JAML, FMO1, RP11-805L22.2, RP11-360O19.5, ARL6IP5, COX7A2, ESF1, NDUFA5, RP11-254G11.1, ZMYND15, EMC2, RPL3P12, TMEM219, TNIP2, TAF9, CASP7, ATP5PO, COXFA4, RPL6P25, CCL18, PET100, SNX20, MRPS14, ZNF846,
RP11-864N7.2, CTD-2248H3.1, MPP1, CLEC5A, AIF1, HLA-DQA2, VENTXP4, MCEMP1, RPL26L1, CSTA, FPR1, ZNF69, SDHAF3, FBXO36, HSPD1P1, GIMAP1, DNAJC8, RP11-685B14.1, RPL21P5, SS18L2, RPL21P103, RPS15AP24, RP11-112N23.1, GTF2B, CFP,
CETN2, RPL21P107, SYTL3, ABRAXAS2, RP11-864G5.1, LILRB2, RPL17P44, PTPRE, RP11-408P14.1, SLIRP, DAD1, SMIM20, NDUFS4, AP000568.2, GK, FTLP2, ADA, LTA4H, MTCO1P22, COMT, THEMIS2, RPL34P6, CD163, DYNLL1, RP3-507I15.1,
TSG101, PINX1, UBA52P7, FCGR3A, INGX, RP11-566K19.12, AC019109.1, ZNF90, CTD-3105H18.14, RASSF4, MTND6P4, HCLS1, CXCL5, AC006386.1, AC012005.1, RP11-553N16.1, SNRPB2, TAF3, VSIG4, ARL14EP, RP11-691N7.6, SSB, RPL21P66, C19orf38, TPRKB,
ZNF2, RPL35P4, MERTK, RPL32P34, RP11-690D19.1, SEM1, NDUFC1, SRRM1P3, ARMCX7P, ZIK1, HSPE1P10, TIGAR, ATG3, SREK1IP1, RP11-722G7.1, CKLF-CMTM1, MRPS17, SPINK2, P2RY13, C1orf162, CABP1, RAB7B, TERF1, HNMT, RNASE6,
MRPS28, RNF25, SVOP, STMP1, RP11-314A20.1, IPCEF1, NDUFB2, CFHR1, RP3-417G15.1, CCR1, LILRA1, NSRP1P1, LACTB2, RPL6P29, ETFRF1, MT1F, IQGAP2, RP11-309P22.1, MSL3, TYROBP, SH3BGRL, BORCS7, RPL26P35, CRIPT, TEFM
